GO term: regulation of antimicrobial humoral response
Species: Homo sapiens
Database: Gene Ontology annotations
Description: Any process that modulates the frequency, rate, or extent of an antimicrobial humoral response.
Identifier: GO:0002759
Parent terms: is a regulation of response to biotic stimulus; is a regulation of humoral immune response; is a regulation of defense response; is a regulation of response to external stimulus
Regulates: regulates antimicrobial humoral response
Child terms with annotated genes: positive regulation of antimicrobial humoral response (6); regulation of antimicrobial peptide production (5); negative regulation of antimicrobial humoral response (1)
Aspect: biological process
Evidence codes: IDA direct assay

Genes annotated directly (1):
- GATA6 (GATA binding protein 6): involved in, IDA PMID:33082341

Further genes annotated to more specific terms (7):
- ACOD1 (aconitate decarboxylase 1)
- CAMP (cathelicidin antimicrobial peptide)
- IL17A (interleukin 17A)
- IL17F (interleukin 17F)
- KLK3 (kallikrein related peptidase 3)
- PGC (progastricsin)
- SPINK5 (serine peptidase inhibitor Kazal type 5)
